RNF103 (Homo sapiens): relations recorded in MSigDB transcription factor motif sets

RNF103 has its expression controlled by CEBPD; HNF4A.